TG(20:0/18:1(11Z)/20:3(5Z,8Z,11Z))
Homo sapiens, Harmonizome dataset HMDB Metabolites of Enzymes

Link: http://www.hmdb.ca/metabolites/HMDB45719
Set type: metabolite
Association: protein-metabolite associations by manual literature curation
Measurement: association by literature curation

Genes (34):
- CES1 (carboxylesterase 1)
- CPT2 (carnitine palmitoyltransferase 2)
- PNLIPRP2 (pancreatic lipase related protein 2 (gene/pseudogene))
- APOA4 (apolipoprotein A4)
- PNPLA4 (patatin like domain 4, phospholipase and triacylglycerol lipase)
- LIPG (lipase G, endothelial type)
- PNPLA3 (patatin like domain 3, 1-acylglycerol-3-phosphate O-acyltransferase)
- MGLL (monoglyceride lipase)
- APOE (apolipoprotein E)
- CEL (carboxyl ester lipase)
- P4HB (prolyl 4-hydroxylase subunit beta)
- APOC3 (apolipoprotein C3)
- MOGAT2 (monoacylglycerol O-acyltransferase 2)
- DGAT1 (diacylglycerol O-acyltransferase 1)
- LPL (lipoprotein lipase)
- CPT1B (carnitine palmitoyltransferase 1B)
- CPT1A (carnitine palmitoyltransferase 1A)
- LIPC (lipase C, hepatic type)
- MOGAT3 (monoacylglycerol O-acyltransferase 3)
- PLB1 (phospholipase B1)
- APOA1 (apolipoprotein A1)
- MOGAT1 (monoacylglycerol O-acyltransferase 1)
- LIPF (lipase F, gastric type)
- MTTP (microsomal triglyceride transfer protein)
- CETP (cholesteryl ester transfer protein)
- SLC27A1 (solute carrier family 27 member 1)
- LIPE (lipase E, hormone sensitive type)
- APOB (apolipoprotein B)
- APOA5 (apolipoprotein A5)
- LIPA (lipase A, lysosomal acid type)
- CD36 (CD36 molecule (CD36 blood group))
- PNLIPRP1 (pancreatic lipase related protein 1)
- PNLIP (pancreatic lipase)
- DGAT2 (diacylglycerol O-acyltransferase 2)
